# acetylglucosaminyltransferase activity

Organism: Xenopus tropicalis
Source: Gene Ontology annotations
Aspect: molecular function
Evidence codes: IBA biological aspect of ancestor; IEA electronic annotation; ISS sequence or structural similarity

Catalysis of the transfer of an N-acetylglucosaminyl residue from UDP-N-acetyl-glucosamine to a sugar.

Genes annotated directly (1):
- pomgnt2 (protein O-linked mannose N-acetylglucosaminyltransferase 2 (beta 1,4-)): enables, ISS

Genes annotated directly: enables, IEA; IBA (4):
mgat4g mgat4d mgat4b mgat4c

Genes annotated directly: enables, IEA (7):
b3gnt3, b3gnt3.2, b3gnt4, LOC100494334, mgat1, mgat4a, pomgnt1

Genes annotated directly: enables, IBA (24):
a4gnt b3glct gcnt2.2 gcnt3 gcnt7 LOC100490508 LOC100490678 LOC100491539 LOC100492379 LOC100493218 LOC100493232 LOC100493399 LOC100493555 LOC100493872 LOC100494545 LOC100495967 LOC100497034 LOC100497191 LOC100497665 LOC101733382 LOC101733668 LOC101733902 LOC116410858 XB990816

Further genes annotated to more specific terms (24):
- alg13 (ALG13 UDP-N-acetylglucosaminyltransferase subunit)
- alg13l (ALG13, UDP-N-acetylglucosaminyltransferase subunit-like)
- b3gnt2 (UDP-GlcNAc:betaGal beta-1,3-N-acetylglucosaminyltransferase 2)
- b3gnt5 (UDP-GlcNAc:betaGal beta-1,3-N-acetylglucosaminyltransferase 5)
- dmac2 (distal membrane arm assembly component 2)
- eogt (EGF domain-specific O-linked N-acetylglucosamine (GlcNAc) transferase)
- ext1 (exostosin glycosyltransferase 1)
- ext2 (exostosin glycosyltransferase 2)
- extl2 (exostosin-like glycosyltransferase 2)
- extl3 (exostosin like glycosyltransferase 3)
- gcnt1 (glucosaminyl (N-acetyl) transferase 1)
- lfng (LFNG O-fucosylpeptide 3-beta-N-acetylglucosaminyltransferase)
- LOC105947355 (chitin synthase chs-2-like)
- mgat2 (mannosyl (alpha-1,6-)-glycoprotein beta-1,2-N-acetylglucosaminyltransferase)
- mgat2l (alpha-1,6-mannosyl-glycoprotein 2-beta-N-acetylglucosaminyltransferase like)
- mgat3 (mannosyl (beta-1,4-)-glycoprotein beta-1,4-N-acetylglucosaminyltransferase)
- mgat5 (alpha-1,6-mannosylglycoprotein 6-beta-N-acetylglucosaminyltransferase)
- mgat5b (alpha-1,6-mannosylglycoprotein 6-beta-N-acetylglucosaminyltransferase B)
- ogt (O-linked N-acetylglucosamine (GlcNAc) transferase)
- piga (phosphatidylinositol glycan anchor biosynthesis class A)
- pigc (phosphatidylinositol glycan anchor biosynthesis class C)
- pigp (phosphatidylinositol glycan anchor biosynthesis class P)
- pigq (phosphatidylinositol glycan anchor biosynthesis class Q)
- rfng (RFNG O-fucosylpeptide 3-beta-N-acetylglucosaminyltransferase)

Identifier: GO:0008375
Synonyms: GlcNAc transferase activity
Parent terms: is a UDP-glycosyltransferase activity; is a hexosyltransferase activity
Child terms with annotated genes: glucuronyl-galactosyl-proteoglycan 4-alpha-N-acetylglucosaminyltransferase activity (2); alpha-1,3-mannosylglycoprotein 2-beta-N-acetylglucosaminyltransferase activity (1); beta-1,3-galactosyl-O-glycosyl-glycoprotein beta-1,6-N-acetylglucosaminyltransferase activity (2); beta-1,4-mannosylglycoprotein 4-beta-N-acetylglucosaminyltransferase activity (1); chitin synthase activity (1); N-acetylglucosaminyldiphosphodolichol N-acetylglucosaminyltransferase activity (2); N-acetyllactosaminide beta-1,6-N-acetylglucosaminyltransferase activity (1); alpha-1,3-mannosylglycoprotein 4-beta-N-acetylglucosaminyltransferase activity (1); alpha-1,6-mannosylglycoprotein 2-beta-N-acetylglucosaminyltransferase activity (2); N-acetyllactosaminide beta-1,3-N-acetylglucosaminyltransferase activity (2); phosphatidylinositol N-acetylglucosaminyltransferase activity (4); alpha-1,6-mannosylglycoprotein 6-beta-N-acetylglucosaminyltransferase activity (2); O-fucosylpeptide 3-beta-N-acetylglucosaminyltransferase activity (2); beta-1,3-galactosyl-O-glycosyl-glycoprotein beta-1,3-N-acetylglucosaminyltransferase activity (1); acetylgalactosaminyl-O-glycosyl-glycoprotein beta-1,6-N-acetylglucosaminyltransferase activity (1); lactosylceramide 1,3-N-acetyl-beta-D-glucosaminyltransferase activity (2); glucuronosyl-N-acetylglucosaminyl-proteoglycan 4-alpha-N-acetylglucosaminyltransferase activity (2); protein O-acetylglucosaminyltransferase activity (3)
